Organism: Homo sapiens
Source: ChEA3, ARCHS4 co-expression library
Content: the 300 genes whose expression follows the factor's most closely across public RNA-seq samples

Co-expressed genes (300):
HDGF, SSRP1, LMNB1, U2AF2, SERBP1, LMNB2, HNRNPL, HNRNPAB, KPNB1, INCENP, HNRNPUL1, DAZAP1, RCC2, EIF4G1, KIFC1, ATAD3A, VARS1, TRIM28, ALYREF, HNRNPU, LRRC59, PRRC2A, NACC1, PES1, PRPF19,
EIF3B, HNRNPA3, EEF2, ILF3, PABPC4, IPO7, HIRA, UBTF, ANP32A, CHD4, MTA2, HNRNPM, NCAPD2, RAD23B, BAG6, CARM1, MAZ, GANAB, SRSF1, TAF15, GATAD2A, NOC2L, IRAK1, GCN1, PPP1R14B,
TFDP1, PSMD3, PKM, HCFC1, EIF3A, STIP1, SFPQ, PDAP1, PRKCSH, TRAF7, HNRNPD, MTA1, ZNF598, RCC1, SZRD1, SF3B2, TCF3, LARP1, EIF5A, FBXL19, CALR, FOXM1, HMGA1, FSCN1, SMG5,
PABPC1, FUS, CAD, BLTP2, RPL12, SCRIB, TTLL12, NELFB, SART1, POLD1, PA2G4, RPS17, ACIN1, SRRT, PPM1G, SF3A1, USP5, NOP9, DDB1, SENP3, SMARCC1, WDR5, SUPT6H, KDM1A, CIZ1,
CHAF1A, RPL4, CLUH, CDC25A, MYBL2, PRPF8, BOP1, NUP205, RAVER1, NSUN2, ARHGAP11A, LSM14B, DHX9, HNRNPUL2-BSCL2, KHSRP, KHDRBS1, HNRNPK, FAM168B, DDX54, SND1, NT5DC2, FKBP4, ERF, EIF3C, UPF1,
PRKDC, LONP1, PARP1, RECQL4, EIF4B, UBE2S, NONO, KDM5C, TOMM20, FUBP3, YKT6, NCAPG2, INTS1, CCAR2, DHFR, MLEC, GNB1, UBE2E1, RAB35, NSD2, GLYR1, MYBBP1A, EIF4H, AK2, IPO5,
TPX2, DHX37, HDLBP, LRPPRC, NOP14, MDC1, ENTR1, CANX, UBE2M, GTF3C1, E2F1, SNRNP200, RPS2, HNRNPA2B1, CAPRIN1, CHERP, UBQLN4, MCM4, XPO1, B4GALT2, ABL1, H2AX, AHCY, CLPTM1L, DDX21,
POM121, RPL8, RPL7A, PBX2, CKAP5, CENPB, PPP6R1, RPL23AP42, JPT2, INPPL1, SAFB, SF3A2, RNF40, ELOCP4, PRMT1, NMTRS-TGA3-1, IGHD1-1, IGHD1-14, IGHD1-20, IGHD1-26, IGHD1-7, IGHD1OR15-1A, IGHD1OR15-1B, IGHD2-21, IGHD4-11,
IGHD4-17, IGHD4-23, IGHD4-4, IGHD4OR15-4A, IGHD4OR15-4B, IGHD5-12, IGHD5-18, IGHD5-24, IGHD5-5, IGHD5OR15-5A, IGHD5OR15-5B, IGHD6-13, IGHD6-19, IGHD6-25, IGHD6-6, IGHD7-27, IGHVIII-22-2, TRBD1, TRDD1, TRDD2, TRDD3, TRIM60P10Y, KRTAP5-14P, KIF2C, ELOCP13,
IPO4, TSPY21P, SNRPA, IGHD3OR15-3A, IGHD3OR15-3B, HYOU1, APH1A, YWHAEP2, ETF1, TSPY16P, PLCB3, DCAF15, MTND3P3, TKT, CEP55, IGHD2OR15-2A, IGHD2OR15-2B, NPM3, PTPN11, ELOCP9, RACGAP1, STRN4, SF1, DDX23, CDY8P,
ANKRD52, RPSA, SMARCA4, ATXN7L3, TSSK5P, ATXN2L, SMC1A, ICMT, CPSF7, SLC4A2, SCAF1, SREBF2, ZNF664, CDCA5, DVL1, ARHGDIA, MFN2, TCF20, TOPBP1, HNRNPUL2, ZC3H7B, ZNF787, EEF1G, MOGS, AP3D1,
SYNCRIP, BAZ1B, TRAP1, CCT7, HASPIN, MTND3P20, CNOT1, AFG3L2, UBA2, HSPD1, ACLY, NFE2L1, ZNF512B, SLC7A1, CBX1, DDX42, PDCD11, PKN3, PHF19, SAMD1, UBA1, CCNA2, CCT3, THOP1, CPSF1

Transcription factor: YBX1 (Y-box binding protein 1)
